Organism: Xenopus tropicalis
Source: Xenbase phenotype annotations

Genes whose perturbation gives this phenotype (1):
- slc39a12 (solute carrier family 39 (zinc transporter), member 12): morpholino injection PMID:23716681

Phenotype: abnormally delayed closure of neural tube
Abnormal(ly) delayed closure of neural tube (Temporary definition).
Identifier: XPO:0115630
